# positive regulation of collagen fibril organization

Organism: Bos taurus
Source: Gene Ontology annotations
Aspect: biological process
Evidence codes: IEA electronic annotation; ISS sequence or structural similarity

Any process that activates or increases the frequency, rate or extent of collagen fibril organization.

Genes annotated directly (4):
- RB1 (RB transcriptional corepressor 1): involved in, IEA
- EFEMP2 (EGF containing fibulin extracellular matrix protein 2): involved in, IEA
- TNXB (tenascin XB): involved in, IEA
- COLGALT1 (collagen beta(1-O)galactosyltransferase 1): involved in, ISS; IEA

Identifier: GO:1904028
Synonyms: positive regulation of collagen fibril organisation; positive regulation of fibrillar collagen organization; up regulation of collagen fibril organisation; up regulation of collagen fibril organization; up regulation of fibrillar collagen organization; up-regulation of collagen fibril organisation
Parent terms: is a positive regulation of extracellular matrix organization; is a regulation of collagen fibril organization
Regulates: positively regulates collagen fibril organization
